Organism: Bos taurus
Source: Gene Ontology annotations
Aspect: biological process
Evidence codes: IBA biological aspect of ancestor; IEA electronic annotation; ISS sequence or structural similarity

Genes annotated directly (4):
- CAD (carbamoyl-phosphate synthetase 2, aspartate transcarbamylase, and dihydroorotase): involved in, IEA; IBA
- GLUD1 (glutamate dehydrogenase 1): involved in, IEA; ISS
- SIRT4 (sirtuin 4): involved in, ISS
- UCP2 (uncoupling protein 2): involved in, ISS; IEA

Genes annotated directly: involved in, IEA (9):
ASNSD1 BLOC1S6 CPS1 CTPS1 GFPT1 GLS GLS2 GMPS PFAS

Further genes annotated to more specific terms (6):
OAT A0A3Q1M403 PYCR1 GLUL PYCR3 LGSN

GO term: L-glutamine metabolic process
The chemical reactions and pathways involving glutamine, 2-amino-4-carbamoylbutanoic acid.
Identifier: GO:0006541
Synonyms: glutamine metabolism
Parent terms: is a proteinogenic amino acid metabolic process
Child terms with annotated genes: L-glutamine catabolic process (5); L-glutamine biosynthetic process (3)
